Arginine metabolism
Homo sapiens, Human Protein Atlas

Genes (3):
- AGMAT (agmatinase (putative))
- ARG1 (arginase 1)
- ARG2 (arginase 2)
